Organism: Mus musculus
Source: CellMarker 2.0
Tissue: Bone marrow
Condition: Lung Cancer

Marker genes (3):
- Adgre1 (adhesion G protein-coupled receptor E1): reported as F4/80; experiment (PMID 30737483)
- Csf1r (colony stimulating factor 1 receptor): reported as CD115; experiment (PMID 30737483)
- Gsr (glutathione reductase): reported as Gr-1; experiment (PMID 30737483)

Cell type: Myeloid cell, Bone marrow, Lung Cancer
Cell Ontology: CL:0000763
Papers: The mechanistic study behind suppression of GVHD while retaining GVL activities by myeloid-derived suppressor cells. Leukemia 2019 (PMID 30737483)
